Organism: Xenopus tropicalis
Source: Gene Ontology annotations
Aspect: molecular function
Evidence codes: IEA electronic annotation

Genes annotated directly: enables, IEA (9):
aars2, acaca, acacb, dars2, gatb, gss, mccc2, pccb, XB5906919

Further genes annotated to more specific terms (154):
LOC100496251, mthfd1l, cars2, carns1, ears2, mars2, pcca, LOC100485140, rtca, gatc, atp5f1c, yars1, yars2, ttll4, nars1, sars1, ttll9, sae1, LOC105946870, hars1, cad, uba5, acss3, adss2, slc27a2,
ttll3, atp5pb, cars1, ttll10, atp5po, fpgs, naprt, atp5mf, LOC100494473, vars2, LOC116409788, wars1, LOC100497391, acsl3, uba1, nae1, acsf2, atp5pd, ATP6, acsl4, acsf3, ctps2, atp5f1a, suclg2, slc27a4,
wars2, rtcb, pc, ttll7, hars2, eprs1, dalrd3, lig3, alb, mars1, atp5f1b, LOC116408257, ass1, acsm3, nars2, adss1, suclg1, LOC101730911, uba6, ttll11, tars3, uba3, acsbg1, atp5f1e, LOC116409496,
ghdc, tars1, ppcs, acss1, lars1, acsbg2, iars2, aacs, pars2, lig4, acsl1, mccc1, aars1, LOC101734221, ttll13, acsl5, vars1, gmps, LOC100490189, LOC105947023, acsl6, acss2.2, ttll2, atp5f1d, sars2,
dars1, mthfs, LOC116410516, acss2, lars2, LOC100493511, LOC116411000, glull.1, qars1, farsa, XB5950141, paics, rimklb, gars1, qrsl1, asns, hlcs, gclc, uba2, atg7, slc27a3, cps1, lig1, farsb, LOC100498257,
tpgs1, ttll5, kars1, mthfd1, glull, aarsd1, dph6, mocs3, tars2, atp5me, sucla2, LOC116408752, gart, LOC101730880, ctps1, slc27a6, rars1, mtnap1, rimkla, fars2, fdxacb1, lrrc47, LOC100489248, ttll1, ttl,
pfas, iars1, rars2, nadsyn1

GO term: ligase activity
Catalysis of the joining of two molecules, or two groups within a single molecule, using the energy from the hydrolysis of ATP, a similar triphosphate, or a pH gradient.
Identifier: GO:0016874
Synonyms: synthetase activity
Parent terms: is a catalytic activity
Child terms with annotated genes: ligase activity, forming carbon-oxygen bonds (43); ligase activity, forming carbon-sulfur bonds (32); ligase activity, forming carbon-nitrogen bonds (62); ligase activity, forming carbon-carbon bonds (9); ligase activity, forming phosphoric ester bonds (5); proton-transporting ATP synthase activity, rotational mechanism (12)
